MP_DECREASED_EMBRYO_WEIGHT
Mus musculus, MSigDB 2026.2.Mm, Mammalian Phenotype Ontology

reduced weight of an embryo compared to littermates or other controls (sensu Mus: up to E14, or the completion of organogenesis)

Exact source: MP:0009429

Members (31):
- Pex2 (peroxisomal biogenesis factor 2)
- Zfp296 (zinc finger protein 296)
- Dlg1 (discs large MAGUK scaffold protein 1)
- Erf (Ets2 repressor factor)
- Raf1 (Raf1 proto-oncogene, serine/threonine kinase)
- Egfr (epidermal growth factor receptor)
- Picalm (phosphatidylinositol binding clathrin assembly protein)
- Pnpla1 (patatin-like phospholipase domain containing 1)
- Cluh (clustered mitochondria homolog)
- Scrib (scribbled planar cell polarity)
- Rps12 (ribosomal protein S12)
- Plag1 (pleiomorphic adenoma gene 1)
- Fxn (frataxin)
- Krt8 (keratin 8)
- Ctcf (CCCTC-binding factor)
- Xbp1 (X-box binding protein 1)
- Ehmt1 (euchromatic histone methyltransferase 1)
- Mark2 (MAP/microtubule affinity regulating kinase 2)
- Apela (apelin receptor early endogenous ligand)
- Pole4 (polymerase (DNA-directed), epsilon 4 (p12 subunit))
- Gins3 (GINS complex subunit 3)
- Fancl (Fanconi anemia, complementation group L)
- Hdac8 (histone deacetylase 8)
- Syde1 (synapse defective 1, Rho GTPase, homolog 1 (C. elegans))
- Hs3st1 (heparan sulfate (glucosamine) 3-O-sulfotransferase 1)
- Nosip (nitric oxide synthase interacting protein)
- Braf (B-Raf proto-oncogene, serine/threonine kinase)
- Hells (helicase, lymphoid specific)
- Lin28a (lin-28 homolog A)
- Nipbl (NIPBL cohesin loading factor)
- Syna (syncytin a)
